Set: abcg5
Organism: Homo sapiens
Source: Harmonizome dataset GeneRIF Biological Term Annotations
Set type: biological term
Association: gene-biological term associations from literature-supported statements describing functions of genes
Measurement: association by literature curation
ATP-binding cassette, sub-family G (WHITE), member 5. The protein encoded by this gene is a member of the superfamily of ATP-binding cassette (ABC) transporters. ABC proteins transport various molecules across extra- and intra-cellular membranes. ABC genes are divided into seven distinct subfamilies (ABC1, MDR/TAP, MRP, ALD, OABP, GCN20, White). This protein is a member of the White subfamily. The protein encoded by this gene functions as a half-transporter to limit intestinal absorption and promote biliary excretion of sterols. It is expressed in a tissue-specific manner in the liver, colon, and intestine. This gene is tandemly arrayed on chromosome 2, in a head-to-head orientation with family member ABCG8. Mutations in this gene may contribute to sterol accumulation and atheroschlerosis, and have been observed in patients with sitosterolemia. [provided by RefSeq, Jul 2008] (NCBI Entrez Gene Database, 64240)

Genes (9):
- ABCG5 (ATP binding cassette subfamily G member 5)
- ABCA1 (ATP binding cassette subfamily A member 1)
- GATA4 (GATA binding protein 4)
- GATA6 (GATA binding protein 6)
- HNF4A (hepatocyte nuclear factor 4 alpha)
- NPC1L1 (NPC1 like intracellular cholesterol transporter 1)
- ABCG2 (ATP binding cassette subfamily G member 2 (JR blood group))
- NR5A2 (nuclear receptor subfamily 5 group A member 2)
- ABCG8 (ATP binding cassette subfamily G member 8)
